MP_ABNORMAL_PENIS_MORPHOLOGY
Mus musculus, MSigDB 2026.2.Mm, Mammalian Phenotype Ontology

any structural anomaly of the organ of copulation and urination in the male

Exact source: MP:0005187

Members (29):
Gnrhr, Atp2a2, Traf6, Mab21l1, Hoxd13, Per2, Eda, Hoxa13, Hmga2, Ptch1, Nhlh2, Lepr, Arb2a, Wdr11, Apc, Fkbp4, Efnb2, Kiss1r, Lmna, Asah1, Lhcgr, Gnrh1, Inhba, Kctd13, Sgta,
Uaca, Notch3, Serpinc1, Gnptab
